Organism: Homo sapiens
Source: Human Phenotype Ontology gene annotations

Genes with this phenotype in their diseases (4):
- FUZ (fuzzy planar cell polarity protein): Caudal regression syndrome (ORPHA:3027, very frequent)
- VANGL1 (VANGL planar cell polarity protein 1): Caudal regression syndrome (ORPHA:3027, very frequent)
- WNT7A (Wnt family member 7A): Phocomelia, Schinzel type (ORPHA:2879, very frequent)
- MNX1 (motor neuron and pancreas homeobox 1): Currarino syndrome (ORPHA:1552, very frequent)

Further genes annotated to more specific terms (15):
FAAP100, FANCB, FANCL, FUCA1, HAAO, NODAL, POC1A, PTH1R, ROR2, RPS19, TBXT, TP63, TRIP11, VANGL2, ZIC3

Phenotype: Aplasia/Hypoplasia of the sacrum
Aplasia or developmental hypoplasia of the sacral bone.
Identifier: HP:0008517
Synonyms: Absent/small sacrum; Absent/underdeveloped sacrum
Parent terms: is a Abnormal sacrum morphology; is a Aplasia/Hypoplasia involving the vertebral column
Child terms with annotated genes: Hypoplastic sacrum (7); Absent/hypoplastic coccyx (1); Absence of the sacrum (10)
